Compound: CGP 37849
Species: Homo sapiens
Database: Probes & Drugs

Targets (7):
- GRIN1 (glutamate ionotropic receptor NMDA type subunit 1): biochemical pActivity 7.67
- GRIN3B (glutamate ionotropic receptor NMDA type subunit 3B): biochemical pActivity 7.67
- GRIN2A (glutamate ionotropic receptor NMDA type subunit 2A): biochemical pActivity 7.67
- GRIN2D (glutamate ionotropic receptor NMDA type subunit 2D): biochemical pActivity 7.67
- GRIN3A (glutamate ionotropic receptor NMDA type subunit 3A): biochemical pActivity 7.67
- GRIN2B (glutamate ionotropic receptor NMDA type subunit 2B): biochemical pActivity 7.67
- GRIN2C (glutamate ionotropic receptor NMDA type subunit 2C): biochemical pActivity 7.67
